Gene set: ETS2
Organism: Homo sapiens
Source: Harmonizome dataset MotifMap Predicted Transcription Factor Targets (part 2 of 4)
Set type: transcription factor
Association: target gene-transcription factor associations predicted using known transcription factor binding site motifs
Measurement: association by computational motif search
v-ets avian erythroblastosis virus E26 oncogene homolog 2. This gene encodes a transcription factor which regulates genes involved in development and apoptosis. The encoded protein is also a protooncogene and shown to be involved in regulation of telomerase. A pseudogene of this gene is located on the X chromosome. Alternative splicing results in multiple transcript variants. [provided by RefSeq, Jan 2012] (NCBI Entrez Gene Database, 2114)

Genes, continued:
EEF1E1, EEF1G, EEF2K, EFCAB11, EFCAB12, EFCAB13, EFCAB14, EFCAB14-AS1, EFCAB5, EFCAB6, EFCAB9, EFCC1, EFEMP2, EFHD1, EFHD2, EFNA1, EFNA2, EFNA5, EFNB1, EFNB2, EFNB3, EFR3A, EFR3B, EGF, EGFL7,
EGFLAM, EGFLAM-AS2, EGFR, EGFR-AS1, EGLN3, EGOT, EGR1, EHBP1, EHBP1L1, EHD1, EHD4, EHF, EHHADH, EHHADH-AS1, EHMT1, EHMT2, EI24, EID3, EIF1, EIF2A, EIF2AK2, EIF2AK4, EIF2B1, EIF2B2, EIF2B4,
EIF2B5, EIF2D, EIF2S1, EIF3A, EIF3B, EIF3C, EIF3CL, EIF3E, EIF3G, EIF3I, EIF3K, EIF4B, EIF4E2, EIF4EBP1, EIF4ENIF1, EIF4G1, EIF4G2, EIF5, EIF5A, EIF5B, EIF6, ELAC1, ELAPOR1, ELAPOR2, ELAVL4,
ELF2, ELF3, ELFN1, ELFN2, ELK3, ELK4, ELL3, ELMO1, ELMO2, ELMOD1, ELMOD2, ELMOD3, ELN, ELOA, ELOF1, ELOVL1, ELOVL2-AS1, ELOVL3, ELOVL5, ELP2, ELP3, ELP5, ELP6, EMC2, EMC3,
EMC6, EMD, EME1, EMG1, EMID1, EMILIN1, EMILIN2, EML1, EML2, EML4, EML6, EMP3, EMSY, EN1, EN2, ENAH, ENC1, ENGASE, ENHO, ENKD1, ENO1, ENO1-AS1, ENO3, ENO4, ENOX1,
ENPEP, ENPP1, ENPP2, ENPP3, ENPP4, ENPP6, ENTPD1, ENTPD2, ENTPD4, ENTPD5, ENTPD6, ENTREP1, ENTREP3, EOLA2, EPAS1, EPB41, EPB41L1, EPB41L2, EPB41L4A, EPB41L4B, EPB41L5, EPC1, EPCAM, EPCIP, EPDR1,
EPG5, EPGN, EPHA1, EPHA1-AS1, EPHA10, EPHA2, EPHA3, EPHA5, EPHA7, EPHA8, EPHB1, EPHB3, EPHB4, EPHB6, EPHX1, EPHX2, EPHX3, EPM2A, EPN1, EPN2, EPN2-IT1, EPN3, EPO, EPPIN, EPRS1,
EPS8L1, EPS8L2, EPS8L3, EPSTI1, EPX, EQTN, ERAL1, ERAP2, ERAS, ERBB2, ERBB3, ERBB4, ERBIN, ERC1, ERC2, ERC2-IT1, ERCC1, ERCC2, ERCC3, ERCC6-PGBD3, ERCC6L2, ERCC6L2-AS1, ERCC8, EREG, ERG,
ERGIC1, ERI2, ERI3, ERICH2, ERLEC1, ERLIN2, ERLN, ERMAP, ERN2, ERO1A, ERP27, ERRFI1, ERVK13-1, ESAM, ESD, ESM1, ESPL1, ESPN, ESPNL, ESR1, ESR2, ESRG, ESRP1, ESRRA, ESRRB,
ESRRG, ESS2, ESYT1, ESYT2, ETF1, ETFA, ETFB, ETFDH, ETHE1, ETNK1, ETS2, ETV2, ETV3, ETV3L, ETV4, ETV5, ETV6, EVA1A, EVA1C, EVC2, EVI2B, EVI5L, EVL, EVPL, EWSAT1,
EWSR1, EXD3, EXO1, EXOC3L1, EXOC3L2, EXOC3L4, EXOC4, EXOC6, EXOC6B, EXOC7, EXOC8, EXOSC1, EXOSC10, EXOSC4, EXOSC7, EXPH5, EXT1, EXT2, EXTL1, EXTL2, EXTL3, EYA2, EYA3, EZH1, EZH2,
EZR, F11, F13A1, F2, F2RL1, F2RL3, F3, F5, F8, F9, FAABTP, FAAP100, FAAP20, FABP1, FABP12, FABP3, FABP5, FABP6, FABP7, FABP9, FADS1, FADS2, FADS3, FAF2, FAH,
FAIM, FALEC, FAM107A, FAM110A, FAM110B, FAM110D, FAM111A, FAM114A1, FAM117B, FAM120A, FAM120AOS, FAM120B, FAM120C, FAM124A, FAM124B, FAM131A, FAM131B, FAM131C, FAM133CP, FAM135A, FAM135B, FAM13A, FAM13C, FAM149A, FAM149B1,
FAM156A, FAM162A, FAM163A, FAM163B, FAM167B, FAM168A, FAM169A, FAM170A, FAM170B-AS1, FAM171A1, FAM171A2, FAM171B, FAM174A, FAM177B, FAM178B, FAM180A, FAM181A, FAM181A-AS1, FAM181B, FAM185A, FAM186B, FAM187A, FAM187B, FAM193A, FAM193B,
FAM194C, FAM209A, FAM209B, FAM20A, FAM20B, FAM20C, FAM217B, FAM219A, FAM219B, FAM221A, FAM221B, FAM222A, FAM222A-AS1, FAM225A, FAM227B, FAM229A, FAM229B, FAM234B, FAM236A, FAM241B, FAM24B, FAM24B-CUZD1, FAM25A, FAM32A, FAM3B,
FAM3D, FAM47E, FAM47E-STBD1, FAM53B, FAM53C, FAM76A, FAM78A, FAM78B, FAM81A, FAM81B, FAM89A, FAM91A1, FANCB, FANCC, FANCL, FANCM, FANK1, FAP, FAR2, FARP2, FARS2, FARSB, FAS, FAS-AS1, FASLG,
FASTK, FASTKD2, FAT2, FAT3, FAT4, FATE1, FAU, FBF1, FBH1, FBL, FBLIM1, FBLN1, FBLN2, FBLN7, FBN1, FBN2, FBP1, FBRS, FBXL13, FBXL15, FBXL17, FBXL18, FBXL19, FBXL22, FBXL5,
FBXL6, FBXL8, FBXL9P, FBXO11, FBXO16, FBXO2, FBXO24, FBXO28, FBXO33, FBXO34, FBXO36, FBXO38, FBXO4, FBXO40, FBXO42, FBXO44, FBXO45, FBXO46, FBXO5, FBXO7, FBXO9, FBXW10B, FBXW12, FBXW4, FCAR,
FCER1A, FCER1G, FCER2, FCGR1BP, FCGR1CP, FCGR2B, FCGR2C, FCGRT, FCHO1, FCHO2, FCHSD1, FCHSD2, FCN1, FCN3, FCRL3, FCRL5, FCRL6, FCRLB, FDFT1, FDPS, FDX1, FDX2, FDXR, FECH, FER,
FER1L4, FER1L5, FER1L6-AS1, FERD3L, FERMT2, FERMT3, FES, FETUB, FEV, FEZ1, FEZF1, FEZF2, FFAR2, FFAR3, FFAR4, FGD1, FGD2, FGD3, FGD4, FGD5, FGD5-AS1, FGD6, FGF10, FGF11, FGF13,
FGF13-AS1, FGF14-IT1, FGF17, FGF2, FGF22, FGF5, FGF6, FGF8, FGF9, FGFR1, FGFR1OP2, FGFR2, FGFR3, FGFR4, FGG, FGGY, FGR, FH, FHAD1, FHDC1, FHIP1B, FHIP2A, FHIP2B, FHL1, FHL3,
FHL5, FHOD1, FHOD3, FIBCD1, FIBP, FIGLA, FIGNL2, FILIP1, FIMP1, FIP1L1, FIRRM, FIS1, FKBP10, FKBP14, FKBP15, FKBP1A, FKBP1A-SDCBP2, FKBP2, FKBP3, FKBP8, FKBP9, FKBPL, FKSG29, FLAD1, FLCN,
FLI1, FLII, FLJ12825, FLJ13224, FLJ16124, FLJ16779, FLJ22184, FLJ31104, FLJ31662, FLJ40288, FLJ42627, FLJ44313, FLJ45513, FLJ46066, FLJ46284, FLNA, FLNB, FLT1, FLT3LG, FLT4, FLVCR1-DT, FLVCR2, FLYWCH1, FMN1, FMN2,
FMNL1, FMNL2, FMNL3, FMO3, FMO4, FMO5, FMO6P, FMOD, FMR1, FN3K, FNBP1L, FNBP4, FNDC1, FNDC3A, FNDC3B, FNDC4, FNDC5, FNDC7, FNDC9, FNTA, FNTB, FOLR1, FOLR3, FOS, FOSL1,
FOSL2, FOXA1, FOXA2, FOXA3, FOXB2, FOXC1, FOXC2, FOXF1, FOXF2, FOXI1, FOXJ1, FOXJ2, FOXK2, FOXL1, FOXL2, FOXM1, FOXN1, FOXN2, FOXN3, FOXN3-AS1, FOXN3-AS2, FOXN4, FOXO1, FOXO3, FOXP1,
FOXP2, FOXP4, FOXR1, FOXRED1, FPGS, FPR2, FRAS1, FREM1, FREM2, FREY1, FRMD4A, FRMD4B, FRMD6, FRMD6-AS1, FRMD6-AS2, FRMD8, FRMPD1, FRMPD2, FRMPD4, FRRS1, FRRS1L, FRS3, FRY, FRYL, FRZB,
FSAF1, FSCN3, FSD1, FSHB, FSHR, FSIP2, FSTL1, FSTL3, FSTL4, FTCD, FTCDNL1, FTHL17, FTL, FTO, FUNDC2, FUOM, FURIN, FUS, FUT2BP, FUT6, FUT7, FUT8, FUT9, FUZ, FXN,
FXYD1, FXYD2, FXYD3, FXYD5, FXYD6, FXYD6-FXYD2, FYB1, FYB2, FYCO1, FYRD1, FZD6, FZD7, FZR1, G0S2, G2E3, G6PC1, G6PC2, G6PC3, GAB1, GAB4, GABARAP, GABBR1, GABBR2, GABPB1-IT1, GABPB2,
GABRA1, GABRA2, GABRA5, GABRB2, GABRE, GABRG2, GABRG3, GABRP, GAD1, GADD45A, GADD45B, GADD45G, GADD45GIP1, GADL1, GAK, GAL, GAL3ST4, GALC, GALE, GALK1, GALM, GALNT1, GALNT10, GALNT13, GALNT14,
GALNT15, GALNT16, GALNT18, GALNT2, GALNT7, GALNTL6, GALR1, GALT, GAMT, GANAB, GANC, GAP43, GAPDH, GAPDHS, GAR1, GAREM1, GAREM2, GARIN1A, GARIN1B, GARIN2, GARIN5B, GARNL3, GARRE1, GARS1, GART,
GAS2L1, GAS2L3, GAS7, GASK1A, GATA2, GATA3-AS1, GATA4, GATA5, GATA6, GATAD2A, GATD1, GBA1, GBA1LP, GBE1, GBGT1, GBP3, GBP5, GBP6, GBX1, GBX2, GCC2, GCDH, GCHFR, GCKR, GCM1,
GCN1, GCNA, GCNT1, GCNT2, GCNT3, GCNT7, GCOM1, GCSAML, GDA, GDAP1L1, GDF10, GDF11, GDF2, GDF3, GDF5, GDI1, GDNF-AS1, GDPD2, GDPD3, GDPD4, GDPD5, GDPGP1, GEMIN5, GEMIN6, GEMIN7,
GEN1, GET4, GFAP, GFER, GFI1, GFI1B, GFM2, GFOD1, GFRA1, GFRA2, GFRA4, GGA3, GGACT, GGH, GGN, GGNBP1, GGPS1, GGT1, GGT5, GGTA1P, GH1, GH2, GHDC, GHR, GHRH,
GHRHR, GHRL, GHRLOS, GHSR, GID4, GID8, GIGYF2, GIMAP1, GIMAP1-GIMAP5, GIMAP2, GIMAP5, GIMAP7, GIN1, GINS2, GINS3, GIP, GIPC1, GIPC2, GIPC3, GIT2, GJA1, GJA10, GJA3, GJA5, GJA8,
GJA9, GJB1, GJB2, GJB4, GJB5, GJC2, GJD4, GLA, GLB1, GLB1L, GLB1L2, GLB1L3, GLDC, GLDN, GLI2, GLIPR1, GLIPR2, GLIS2, GLIS3, GLMP, GLOD4, GLOD5, GLP1R, GLRA1, GLRA4,
GLRX, GLRX3, GLS, GLT8D1, GLTP, GLYCAM1, GLYCTK, GM2A, GMDS, GMFB, GMNN, GMPPA, GMPR2, GNA11, GNAI1, GNAI2, GNAL, GNAS, GNAT2, GNAZ, GNB1L, GNB2, GNB5, GNG10, GNG11,
GNG12-AS1, GNG2, GNG3, GNGT1, GNGT2, GNPDA1, GNPDA2, GNPTAB, GNRH2, GOLGA1, GOLGA2, GOLGA3, GOLGA7, GOLGA7B, GOLIM4, GOLM1, GOLM2, GOLT1A, GOLT1B, GON4L, GON7, GOPC, GORAB, GORASP2, GOSR1,
GOT1, GOT1L1, GP2, GP9, GPA33, GPAA1, GPAT2, GPAT4, GPATCH2, GPATCH2L, GPATCH4, GPATCH8, GPBAR1, GPBP1, GPBP1L1, GPC1, GPC2, GPC3, GPC5, GPC6, GPCPD1, GPD1, GPD1L, GPD2, GPHB5,
GPHN, GPHRA, GPI, GPKOW, GPLD1, GPN1, GPN3, GPNMB, GPR107, GPR135, GPR137C, GPR142, GPR148, GPR149, GPR150, GPR156, GPR157, GPR158, GPR15LG, GPR160, GPR161, GPR162, GPR17, GPR171, GPR180,
GPR183, GPR19, GPR21, GPR25, GPR26, GPR27, GPR3, GPR34, GPR35, GPR37, GPR39, GPR4, GPR50, GPR52, GPR61, GPR63, GPR65, GPR68, GPR78, GPR82, GPR84, GPRASP1, GPRASP2, GPRASP3, GPRC5C,
GPRIN2, GPRIN3, GPS2, GPSM1, GPSM3, GPT, GPT2, GPX2, GPX3, GPX4, GPX8, GRAMD1A, GRAMD1B, GRAMD1C, GRAMD2A, GRAMD2B, GRAMD4, GRAP2, GRB2, GRB7, GREB1, GREB1L, GREM1, GREP1, GRHL1,
GRHL2, GRHL3, GRHPR, GRIA1, GRIA2, GRIA4, GRID2, GRID2IP, GRIK1-AS1, GRIK2, GRIK3, GRIK4, GRIK5, GRIN2A, GRIN2B, GRIN2C, GRIN3A, GRINA, GRIP1, GRIPAP1, GRK1, GRK3, GRK4, GRK5, GRK6,
GRM1, GRM2, GRM4, GRM5, GRM5-AS1, GRM7, GRM8, GRN, GRP, GRPEL2, GRTP1, GRXCR1, GRXCR2, GSAP, GSC, GSDMA, GSDMB, GSDMD, GSE1, GSEC, GSG1, GSK3A, GSN, GSPT2, GSTA1,
GSTCD, GSTK1, GSTM2, GSTM4, GSTO1, GSTO2, GSTP1, GSTT1, GSTT4, GSTTP2, GSX1, GSX2, GTF2A1, GTF2A1L, GTF2E1, GTF2E2, GTF2H2C, GTF2H3, GTF2H4, GTF2H5, GTF2I, GTF2IRD1, GTF2IRD2B, GTF3A, GTF3C1,
GTPBP1, GTPBP10, GTPBP2, GTPBP3, GTSE1-DT, GTSF1L, GUCA1A, GUCA1B, GUCA2A, GUCD1, GUCY1A1, GUCY1A2, GUCY1B1, GUCY1B2, GUCY2C, GUCY2D, GUCY2EP, GUCY2GP, GUF1, GUK1, GULP1, GUSB, GXYLT2, GYG1, GYPC,
GZMB, GZMH, GZMK, GZMM, H1-0, H1-10, H1-10-AS1, H1-6, H1-8, H1-9P, H19, H2AC16, H2AC25, H2AJ, H2AX, H2AZ1, H2AZ2, H2BC15, H2BC18, H2BC20P, H2BC21, H3-3A, H3C13, H3C14, H4C13,
H4C14, H4C16, H4C3, H4C6, H6PD, HAAO, HABP2, HACD4, HACL1, HACL2, HADHA, HADHB, HAGH, HAGHL, HAMP, HAND1, HAND2, HAO1, HAO2, HAPLN1, HAPLN2, HAPLN4, HAPSTR1, HAR1A, HARBI1,
HARS1, HARS2, HAS1, HAS2, HAS2-AS1, HAS3, HAUS1, HAUS4, HAUS5, HAUS7, HAVCR1, HBA1, HBB, HBBP1, HBD, HBM, HBP1, HBQ1, HBZ, HCCAT5, HCFC1, HCFC2, HCG11, HCG22, HCG23,
HCG25, HCG4B, HCK, HCN1, HCP5, HCRT, HCRTR1, HCRTR2, HCST, HDAC1, HDAC10, HDAC11, HDAC3, HDAC4, HDAC5, HDAC6, HDAC7, HDAC9, HDC, HDDC2, HDDC3, HDGF, HDGFL1, HDGFL2, HDHD2,
HDHD5, HEATR1, HEATR3, HEATR5A, HEATR6, HEBP1, HECA, HECTD1, HECTD2, HECTD3, HECW1, HEG1, HELB, HELQ, HELZ, HEMK1, HEPACAM, HEPACAM2, HEPH, HEPHL1, HEPN1, HERC1, HERC2, HERC2P9, HERC3,
HERPUD1, HES3, HES5, HES7, HEXA, HEXIM1, HEXIM2, HEY1, HEY2, HFE, HGF, HGFAC, HGS, HHAT, HHATL, HHEX, HHIP, HHIPL1, HHIPL2, HHLA2, HIC1, HIC2, HID1, HIF3A, HIKESHI,
HILPDA, HIP1R, HIPK1, HIPK2, HIRA, HIRIP3, HIVEP1, HIVEP3, HK1, HK3, HKDC1, HLA-C, HLA-DMA, HLA-DMB, HLA-DOA, HLA-DOB, HLA-DQA1, HLA-DQB1, HLA-DRB1, HLA-DRB5, HLA-DRB6, HLA-J, HLA-L, HLF, HLTF,
HLTF-AS1, HLX, HM13, HM13-AS1, HMBOX1, HMBS, HMCN1, HMG20A, HMG20B, HMGA1, HMGA2, HMGB1, HMGB2, HMGB4, HMGCLL1, HMGCS2, HMGN2, HMGN4, HMGXB3, HMGXB4, HMHB1, HMMR, HMOX1, HMOX2, HMX1,
HMX2, HMX3, HNF1A, HNF1B, HNF4A, HNF4G, HNMT, HNRNPA1, HNRNPA1P33, HNRNPA3, HNRNPAB, HNRNPH1, HNRNPH3, HNRNPKP3, HNRNPL, HNRNPM, HNRNPU, HNRNPUL1, HNRNPUL2, HNRNPUL2-BSCL2, HOATZ, HOGA1, HOMER2, HOMER3, HOMEZ,
HOOK3, HOPX, HORMAD2, HOTAIRM1, HOTTIP, HOXA-AS3, HOXA1, HOXA10-HOXA9, HOXA13, HOXA5, HOXA6, HOXA7, HOXA9, HOXB-AS3, HOXB1, HOXB2, HOXB7, HOXB9, HOXC11, HOXC12, HOXC4, HOXC5, HOXC6, HOXC9, HOXD-AS2,
HOXD1, HOXD10, HOXD12, HOXD13, HOXD3, HOXD4, HP, HP1BP3, HPCAL1, HPCAL4, HPDL, HPF1, HPN, HPS1, HPS4, HPS5, HR, HRC, HRCT1, HRG, HRH1, HRH2, HRH3, HRH4, HRK,
HS1BP3, HS2ST1, HS3ST1, HS3ST3A1, HS3ST3B1, HS3ST4, HS3ST5, HS6ST2-AS1, HS6ST3, HSBP1, HSD11B2, HSD17B10, HSD17B11, HSD17B13, HSD17B2, HSD17B4, HSD17B7, HSD3B1, HSD3B7, HSF1, HSF2, HSH2D, HSP90AB1, HSPA12A, HSPA12B,
HSPA1A, HSPA1B, HSPA2, HSPA6, HSPB2, HSPB2-C11orf52, HSPB6, HSPB7, HSPB8, HSPB9, HSPBAP1, HSPG2, HSPH1, HTATIP2, HTR1A, HTR1D, HTR2C, HTR3A, HTR3B, HTR3D, HTR4, HTR5A, HUNK, HVCN1, HYAL3,
HYCC1, HYDIN, HYI, HYOU1, HYPK, IAH1, IBSP, ICA1, ICA1L, ICAM3, ICAM5, ICMT, ID2, ID4, IDH1, IDH2, IDH3A, IDH3B, IDNK, IDO2, IDS, IER2, IFFO1, IFI16, IFI27L2,
IFIT1, IFIT2, IFIT3, IFITM1, IFITM2, IFITM3, IFITM5, IFNA1, IFNA13, IFNB1, IFNE, IFNL1, IFNL2, IFNL4, IFNLR1, IFRD1, IFT122, IFT172, IFT20, IFT25, IFT27, IFT38, IFT43, IFT46, IFT81,
IGF1, IGF1R, IGF2, IGF2BP1, IGF2BP2-AS1, IGF2BP3, IGF2R, IGFALS, IGFBP2, IGFBP4, IGFBP5, IGFBP6, IGFBP7, IGFLR1, IGFN1, IGHD, IGHE, IGHMBP2, IGIP, IGLL1, IGLON5, IGSF1, IGSF11-AS1, IGSF21, IGSF6,
IGSF8, IGSF9, IGSF9B, IHO1, IK, IKBKB, IKBKE, IKBKG, IKZF1, IKZF3, IKZF4, IL10, IL10RB, IL11RA, IL12A, IL12B, IL12RB1, IL13, IL13RA2, IL15, IL16, IL17RA, IL17RB, IL17RC, IL17RD,
IL17RE, IL18, IL18BP, IL18R1, IL18RAP, IL19, IL1B, IL1R1, IL1R2, IL1RAP, IL1RN, IL2, IL20RA, IL20RB, IL21R-AS1, IL22RA1, IL22RA2, IL23A, IL24, IL25, IL27, IL27RA, IL2RA, IL2RG, IL3,
IL31, IL31RA, IL32, IL34, IL36G, IL36R, IL36RN, IL37, IL38, IL4R, IL5, IL5RA, IL6, IL6R, IL6ST, IL7, IL7R, IL9, ILDR1, ILDR2, ILF2, ILF3, ILKAP, ILRUN, IMMP2L,
IMMT, IMP3, IMPA2, IMPDH1, IMPDH2, IMPG1, IMPG2, INAVA, INCA1, INCENP, INF2, ING1, ING2, ING4, INHA, INHBA, INHBB, INHBC, INKA1, INKA2, INMT, INMT-MINDY4, INO80, INO80C, INO80E,
INPP1, INPP4A, INPP4B, INPP5B, INPP5D, INPP5E, INPP5F, INPP5J, INPP5K, INPPL1, INS-IGF2, INSC, INSIG1, INSIG2, INSL3, INSL5, INSM1, INSM2, INSR, INSRR, INSYN2B, INTS1, INTS10, INTS11, INTS15,
INTS3, INTS4, INTS5, INTS6, INTS8, INTS9, INTU, INVS, IP6K2, IPO11, IPO11-LRRC70, IPO13, IPO4, IPO5, IPO7, IPO9, IQCE, IQCF2, IQCF4P, IQCF5, IQCF6, IQCH, IQCJ, IQCJ-SCHIP1, IQGAP1,
IQGAP2, IQGAP3, IQSEC2, IQSEC3, IRAG1, IRAG2, IRAK4, IREB2, IRF1, IRF2, IRF2BP1, IRF2BP2, IRF2BPL, IRF3, IRF4, IRF5, IRF7, IRF8, IRF9, IRGQ, IRS1, IRS2, IRX1, IRX2, IRX2-DT,
IRX3, IRX5, IRX6, ISCA1, ISCA2, ISCU, ISG15, ISG20, ISG20L2, ISL1, ISLR, ISM1-AS1, ISM2, ISOC2, IST1, ISX, ISY1-RAB43, ISYNA1, ITCH, ITFG1, ITGA1, ITGA10, ITGA11, ITGA2, ITGA2B,
ITGA4, ITGA8, ITGAD, ITGAM, ITGAX, ITGB1, ITGB1BP2, ITGB3, ITGB3BP, ITGB4, ITGB5, ITGB6, ITGB7, ITGBL1, ITIH1, ITIH3, ITIH4, ITIH5, ITM2C, ITPK1, ITPK1-AS1, ITPKB, ITPKC, ITPR1, ITPR2,
ITPR3, ITPRID1, ITPRID2, ITPRIP, ITPRIPL1, ITPRIPL2, ITSN1, ITSN2, IVD, IVL, IWS1, IZUMO1, IZUMO1R, JAG1, JAG2, JAK2, JAK3, JAKMIP1, JAKMIP2-AS1, JAM2, JAM3, JAML, JAZF1-AS1, JCAD, JDP2,
JHY, JMJD1C, JMJD6, JMJD7, JMJD7-PLA2G4B, JOSD2, JPH2, JPH4, JRKL-AS1, JTB, JUNB, JUND, JUP, KAAG1, KALRN, KANK1, KANK4, KANSL1, KANSL1-AS1, KANSL3, KARS1, KASH5, KAT14, KAT2A, KAT2B,
KAT6B, KAT7, KAT8, KATNAL1, KATNBL1, KATNIP, KAZALD1, KAZN, KBTBD11, KBTBD12, KBTBD6, KBTBD7, KBTBD8, KCMF1, KCNA2, KCNA3, KCNA6, KCNAB1, KCNAB1-AS1, KCNAB1-AS2, KCNAB2, KCNAB3, KCNB1, KCNC1, KCNC3,
KCNC4, KCND1, KCND3, KCNE2, KCNE3, KCNE4, KCNF1, KCNG4, KCNH1, KCNH2, KCNH4, KCNH5, KCNH6, KCNH7, KCNH8, KCNIP1, KCNIP3, KCNJ1, KCNJ11, KCNJ12, KCNJ14, KCNJ15, KCNJ2, KCNJ3, KCNJ4,
KCNJ5, KCNJ6, KCNJ8, KCNJ9, KCNK1, KCNK12, KCNK13, KCNK15, KCNK16, KCNK18, KCNK2, KCNK3, KCNK4, KCNK5, KCNK6, KCNK7, KCNK9, KCNMA1, KCNMB1, KCNMB2, KCNMB4, KCNN2, KCNN3, KCNN4, KCNQ1,
KCNQ1DN, KCNQ2, KCNQ5, KCNS3, KCNT2, KCNV1, KCP, KCTD1, KCTD15, KCTD16, KCTD18, KCTD2, KCTD21, KCTD3, KCTD5, KCTD6, KCTD7, KCTD8, KCTD9, KDELR1, KDELR3, KDM1B, KDM2A, KDM3A, KDM3B,
KDM4A, KDM4C, KDM4D, KDM5A, KDM5B, KDM5C, KDM6A, KDM8, KDR, KEL, KHDC1L, KHDC4, KHDRBS3, KHNYN, KHSRP, KIAA0040, KIAA0232, KIAA0319L, KIAA0513, KIAA0586, KIAA0753, KIAA0894, KIAA1217, KIAA1328, KIAA1549L,
KIAA1586, KIAA1614, KIAA1656, KIAA1671, KIAA1755, KIAA2013, KIDINS220, KIF11, KIF13A, KIF13B, KIF15, KIF16B, KIF17, KIF18B, KIF1A, KIF1B, KIF1C, KIF21B, KIF22, KIF23, KIF26B, KIF2A, KIF2C, KIF7, KIF9,
KIFC1, KIFC2, KIFC3, KIRREL1, KIRREL2, KIRREL3, KIRREL3-AS2, KISS1, KITLG, KL, KLC2, KLC4, KLF10, KLF14, KLF2, KLF3, KLF5, KLF8, KLHDC3, KLHDC4, KLHDC7A, KLHDC8A, KLHDC8B, KLHL10, KLHL12,
KLHL2, KLHL20, KLHL22, KLHL24, KLHL25, KLHL27, KLHL29, KLHL3, KLHL30, KLHL31, KLHL32, KLHL33, KLHL34, KLHL38, KLHL40, KLHL42, KLHL5, KLHL6, KLK11, KLK13, KLK15, KLK4, KLK5, KLK6, KLK7,
KLK8, KLK9, KLRB1, KLRC3, KLRD1, KLRG2, KMO, KMT2A, KMT2B, KMT2E, KMT5A, KMT5C, KNCN, KNDC1, KNG1, KNOP1, KPLCE, KPNB1, KPRP, KPTN, KRABD1, KRABD3, KRABD4, KRAS, KREMEN1,
KRR1, KRT10, KRT10-AS1, KRT13, KRT14, KRT15, KRT16, KRT17, KRT18, KRT19, KRT19P2, KRT2, KRT24, KRT26, KRT3, KRT36, KRT37, KRT39, KRT4, KRT42P, KRT5, KRT6A, KRT6B, KRT6C, KRT7,
KRT72, KRT74, KRT75, KRT76, KRT78, KRT79, KRT8, KRT81, KRT82, KRT83, KRT84, KRT85, KRT86, KRTAP1-3, KRTAP1-4, KRTAP10-1, KRTAP10-11, KRTAP10-3, KRTAP10-5, KRTAP10-8, KRTAP12-2, KRTAP12-3, KRTAP15-1, KRTAP16-1, KRTAP19-3,
KRTAP19-8, KRTAP2-1, KRTAP2-2, KRTAP20-1, KRTAP20-2, KRTAP20-3, KRTAP20-4, KRTAP21-1, KRTAP23-1, KRTAP26-1, KRTAP29-1, KRTAP3-2, KRTAP4-1, KRTAP4-2, KRTAP4-4, KRTAP5-4, KRTAP5-5, KRTAP5-AS1, KRTAP6-2, KRTAP7-1, KRTAP9-1, KRTAP9-3, KRTAP9-4, KRTAP9-6, KRTAP9-7,
KRTAP9-8, KRTCAP2, KRTDAP, KSR1, KTI12, KTN1, KU-MEL-3, KXD1, KY, KYNU, L1CAM, L2HGDH, L3HYPDH, L3MBTL1, L3MBTL2, L3MBTL4, LACC1, LACTB2, LAD1, LAG3, LALBA, LAMA2, LAMA3, LAMA4, LAMA5,
LAMB1, LAMB2, LAMB2P1, LAMB3, LAMB4, LAMC2, LAMTOR1, LAMTOR2, LAMTOR5, LANCL2, LAPTM4A, LAPTM4B, LAPTM5, LARGE1, LARGE2, LARP1, LARP1B, LARP6, LARS2, LARS2-AS1, LAS1L, LASP1, LASP1NB, LAT, LATS1,
LAX1, LAYN, LBH, LBP, LBX2, LCE1A, LCE1C, LCE1D, LCE1E, LCE3A, LCE3B, LCE3C, LCE3D, LCE3E, LCE4A, LCE5A, LCE6A, LCK, LCLAT1, LCMT1, LCN1, LCN12, LCN15, LCN2, LCN6,
LCN8, LCN9, LCOR, LCORL, LCP1, LCP2, LDAH, LDB1, LDB3, LDHA, LDHAL6B, LDHD, LDLRAD1, LDLRAD2, LDLRAD3, LDLRAD4, LDLRAD4-AS1, LDLRAP1, LDOC1, LEAP2, LECT2, LEF1, LEKR1, LELP1, LEMD1-AS1,
LENEP, LENG1, LENG8, LEO1, LEP, LEPR, LEPROT, LEPROTL1, LETM2, LETMD1, LFNG, LGALS1, LGALS12, LGALS2, LGALS3, LGALS3BP, LGALS4, LGALS7, LGALS7B, LGALS8, LGALS9, LGALS9C, LGI1, LGI3, LGMN,
LGR5, LGR6, LHB, LHCGR, LHFPL2, LHFPL3-AS1, LHFPL3-AS2, LHFPL5, LHFPL6, LHFPL7, LHPP, LHX2, LHX3, LHX5, LHX6, LHX8, LHX9, LIF, LIFR, LIG1, LILRA2, LILRA5, LILRA6, LILRB1, LILRB2,
LILRB4, LILRB5, LIMCH1, LIMD1, LIME1, LIMK1, LIMK2, LIMS1, LIMS2, LIN28A, LIN28B, LIN28B-AS1, LIN37, LINC00092, LINC00111, LINC00112, LINC00114, LINC00158, LINC00207, LINC00208, LINC00222, LINC00260, LINC00261, LINC00265, LINC00269,
LINC00297, LINC00299, LINC00307, LINC00309, LINC00312, LINC00314, LINC00327, LINC00331, LINC00333, LINC00336, LINC00343, LINC00347, LINC00359, LINC00398, LINC00410, LINC00426, LINC00443, LINC00469, LINC00470, LINC00472, LINC00474, LINC00477, LINC00486, LINC00494, LINC00502,
LINC00511, LINC00515, LINC00518, LINC00536, LINC00538, LINC00544, LINC00547, LINC00548, LINC00552, LINC00558, LINC00563, LINC00570, LINC00574, LINC00578, LINC00589, LINC00592, LINC00598, LINC00602, LINC00607, LINC00608, LINC00609, LINC00612, LINC00615, LINC00616, LINC00619,
LINC00620, LINC00628, LINC00629, LINC00635, LINC00636, LINC00639, LINC00640, LINC00642, LINC00649, LINC00658, LINC00667, LINC00670, LINC00671, LINC00673, LINC00678, LINC00692, LINC00693, LINC00700, LINC00701, LINC00705, LINC00837, LINC00838, LINC00853, LINC00861, LINC00881,
LINC00887, LINC00892, LINC00895, LINC00896, LINC00898, LINC00899, LINC00904, LINC00907, LINC00917, LINC00920, LINC00926, LINC00934, LINC00942, LINC00951, LINC00955, LINC01546, LINC01547, LINC01548, LINC01549, LINC01550, LINC01551, LINC01554, LINC01588, LINC01599, LINC01600,
LINC01618, LINC01621, LINC01630, LINC02089, LINC02381, LINC02603, LINC02873, LINC02880, LINC02898, LINC02903, LINC02907, LINC02908, LINC02911, LINC02913, LINC03033, LINC03040, LINC03041, LINC03042, LINGO1, LINGO2, LINGO3, LINGO4, LINS1, LIPC, LIPE,
LIPE-AS1, LIPH, LIPM, LIPN, LIPT1, LIPT2, LIX1L, LLGL2, LLPH, LMAN1, LMAN2, LMBR1L, LMBRD2, LMCD1-AS1, LMF1, LMNA, LMO1, LMO2, LMO4, LMO7, LMOD1, LMOD2, LMTK1, LMTK2, LMX1A,
LMX1B, LNPEP, LNX1-AS1, LNX1-AS2, LNX2, LOC100049716, LOC100128176, LOC100128239, LOC100128361, LOC100128682, LOC100128993, LOC100129046, LOC100129083, LOC100129361, LOC100129518, LOC100129520, LOC100129617, LOC100129620, LOC100129924, LOC100129931, LOC100130264, LOC100130298, LOC100130357, LOC100130417, LOC100130451,
LOC100130452, LOC100130476, LOC100130691, LOC100130705, LOC100130744, LOC100130899, LOC100130964, LOC100130992, LOC100131635, LOC100131691, LOC100132078, LOC100132891, LOC100133315, LOC100134368, LOC100192426, LOC100240734, LOC100287042, LOC100287792, LOC100287944, LOC100288911, LOC100289495, LOC100289673, LOC100422737, LOC100499484, LOC100499489,
LOC100500773, LOC100505474, LOC100505478, LOC100505666, LOC100505718, LOC100505782, LOC100505795, LOC100505835, LOC100506083, LOC100506100, LOC100506172, LOC100506178, LOC100506314, LOC100506321, LOC100506368, LOC100506388, LOC100506393, LOC100506403, LOC100506469, LOC100506474, LOC100506499, LOC100506713, LOC100506801, LOC100506834, LOC100506895,
LOC100507156, LOC100507217, LOC100507250, LOC100507334, LOC100507346, LOC100507351, LOC100507462, LOC100507472, LOC100507501, LOC100507557, LOC100507600, LOC100507634, LOC100630918, LOC100631378, LOC100652768, LOC100652770, LOC100996291, LOC100996325, LOC100996455, LOC100996634, LOC101059948, LOC101448202, LOC101559451, LOC145474, LOC145837,
LOC145845, LOC148413, LOC148696, LOC148709, LOC149950, LOC150776, LOC151121, LOC151475, LOC151484, LOC151760, LOC152225, LOC154761, LOC157273, LOC158435, LOC200726, LOC200772, LOC253044, LOC254896, LOC257396, LOC283070, LOC283692, LOC283856, LOC283922, LOC284294, LOC284379,
LOC284395, LOC284632, LOC284788, LOC284912, LOC284933, LOC285000, LOC285484, LOC285692, LOC285740, LOC285762, LOC285768, LOC285847, LOC286083, LOC286094, LOC286114, LOC286190, LOC286359, LOC286370, LOC338963, LOC339529, LOC339807, LOC339874, LOC339975, LOC341056, LOC349160,
LOC374443, LOC375196, LOC388282, LOC388813, LOC388849, LOC388942, LOC389247, LOC389332, LOC389705, LOC389895, LOC399715, LOC400548, LOC400620, LOC400654, LOC400794, LOC400927, LOC400940, LOC401177, LOC401296, LOC401320, LOC401324, LOC401463, LOC401557, LOC407835, LOC440040,
LOC440600, LOC440934, LOC441204, LOC442497, LOC494150, LOC554174, LOC574538, LOC613038, LOC642846, LOC643355, LOC643441, LOC643542, LOC643623, LOC645434, LOC646719, LOC646736, LOC646862, LOC646938, LOC649133, LOC652276, LOC653160, LOC654841, LOC727896, LOC728637, LOC728730,
LOC728743, LOC728989, LOC729506, LOC729966, LOC729987, LOC730101, LOC730668, LOC731424, LOC91450, LOC93432, LONP1, LONRF3, LOXHD1, LOXL1, LOXL2, LOXL3, LOXL4, LPA, LPAL2, LPAR2, LPAR4, LPAR5, LPCAT2, LPCAT3, LPCAT4,
LPIN1, LPIN2, LPIN3, LPL, LPO, LPP, LRATD1, LRATD2, LRBA, LRCH1, LRCH3, LRCH4, LRFN1, LRFN2, LRFN3, LRFN4, LRFN5, LRIG1, LRIG3, LRIT1, LRIT3, LRMDA, LRP1, LRP10, LRP12
